Pathway: Mitotic Anaphase
Species: Rattus norvegicus
Database: Reactome, Enrichment Map gene sets
Identifier: R-RNO-68882.1
Note: members projected from human orthologs

Genes (208):
Stag2, Ccnb2, Taok1, Pds5b, Kif18a, Nup133, Ube2i, Nup107, Psmb7, Pds5a, Cenpm, Kif2b, Psma6, Nup160, Sirt2, Ska1, Aurkb, Cdc26, Cenpp, Dync1li1, Smc1a, Ube2e1, Lmnb1, Cdk1, Dynll1,
Espl1, Ranbp2, Ccnb2-ps2, Lbr, Dynll2, Psmd6, Nsl1, Psmb6l1, Cenpf, Spdl1, Cenpu, Mad2l1, Anapc10, Psmd8, Chmp4c, Cc2d1b, Psma1, Ist1, Chmp6, Nup37, Tuba8, Psmd2, Ahctf1, Ppp2r5c, Ube2c,
Nup93, Rangap1, Psmb1, Ube2d1, Ndel1, Psmd14, Nup155, Knl1, Plk1, Cenpi, Psmc4, Cenpn, Cenpa, Anapc16, Dync1i2, Tubb4a, Sumo1, Ubb, Ckap5, Pafah1b1, Ubc, Psma2, Cdca5, Ankle2, Psmb4,
Sec13, Cenpk, Cdca8, Zw10, Ercc6l, Anapc2, Anapc5, Lmna, Vrk2, Ppp2r5b, Psma4, Bub1b, Tuba3b, Psmd1, Psmc2, Tubb4b, Nup85, Psma7, Chmp7, Birc5, Psmd3, Psma3, Psmd13, Pmf1, Ran,
Xpo1, Tubal3, Tubb3, Chmp2a, Cenpq, Nde1, Mad1l1, Ppp2cb, Psmd11, Tuba4a, Tubb6, Anapc7, Cdc27, Itgb3bp, Hdac8, Ube2s, Ndc1, Tuba1c, Psmd12, Spc24, Ubbl1, Emd, Anapc15, Rps27a, Stag1,
Wapl, Incenp, Ndc80, Nup188, Dync1h1, Rcc1, Zwilch, Cdc20, Cenpe, Cenph, Nup205, Spast, Anapc4, Ppp1cc, Rad21, Ppp2r2a, Zwint, Ppp2r1b, Rps27, Psmb2, Dsn1, Cenpl, Smc3, Mapre1, Pttg1,
Adrm1, Tubb1, Spc25, Tubb2b, Ppp2r5e, Dync1i1, Kntc1, Tuba1b, Banf1, Clip1, Psma5, Ppp2r5a, Tuba1a, Ska2, Ppp2ca, Vps4a, Kif2c, Kif2a, Cenpo, Rcc2, Cdc23, Psmc6, Ppp2r5d, Psmb5, Cenpc,
Psmb6, Psmc1, Clasp1, Nup98, Ska2l1, Chmp3, Kpnb1, Nup43, Rbm39, Nudc, Ppp2r1a, Dync1li2, Bub1, Cdc16, Anapc1, Sgo1, Clasp2, Chmp4b, Nup35, Chmp2b, Mis12, Psmd7, Vrk1, Cenpt, Sgo2,
B9d2, Pom121, Ccnb1, Psmc3, Psmb3, Tubb2a, Nuf2, Psmc5
